Organism: Homo sapiens
Source: DSigDB
Evidence: text mining of abstracts

Genes named with it (1):
- TYR (tyrosinase): PMID 21074940, 24746484, 20725554, 21348540, 21458432

Compound: 4-Methoxyphenol
